GFRA3 (Homo sapiens): relations recorded in curated interaction databases

GFRA3 interacts with ADAMTS2 (BioGRID) [PMID 33961781]; ARTN (IntAct/DIP/BioGRID) [PMID 9883723, 16765900]; B3GALNT2 (BioGRID) [PMID 33961781]; B3GAT3 (BioGRID) [PMID 33961781]; CNNM1 (BioGRID) [PMID 33961781]; FCGRT (BioGRID) [PMID 33961781]; GLRB (BioGRID) [PMID 33961781]; HLA-DRB1 (BioGRID) [PMID 33961781]; JMJD8 (BioGRID) [PMID 33961781]; LRRK2 (IntAct) [PMID 24687852]; SELENOT (BioGRID) [PMID 33961781]; SLC12A7 (BioGRID) [PMID 33961781]; STK36 (BioGRID) [PMID 33961781].
GFRA3 is in a complex with ARTN (CORUM) [PMID 9883723]; RET (CORUM) [PMID 9883723].